Disease: autosomal dominant beta thalassemia
Species: Xenopus tropicalis
Database: Alliance of Genome Resources disease annotations
Description: A beta thalassemia that has material basis in one dominantly inherited mutated HBB gene and signs and symptoms of beta-thalassemia major or beta-thalassemia intermedia.
Identifier: DOID:0080770
Synonyms: beta thalassemia, dominant inclusion body type; congenital dyserythropoietic anemia, Irish or Weatherall type; inclusion body beta-thalassemia
Parent terms: is a autosomal dominant disease; is a beta thalassemia
Evidence codes: IEA electronic annotation

Associated genes (5):
- XB5745823 (uncharacterized XB5745823): implicated via orthology, IEA based on HBB (Hsa)
- hbe1.2 (hemoglobin subunit epsilon gene 2): implicated via orthology, IEA based on HBB (Hsa)
- hbg2 (hemoglobin subunit gamma 2): implicated via orthology, IEA based on HBB (Hsa)
- LOC101735171 (hemoglobin subunit beta-2): implicated via orthology, IEA based on HBB (Hsa)
- hbe1 (hemoglobin subunit epsilon 1): implicated via orthology, IEA based on HBB (Hsa)
